# PRKX (protein kinase cAMP-dependent X-linked catalytic subunit)

Organism: Homo sapiens
Source: KEA3, The Kinase Library library
Content: substrates predicted from peptide-array kinase motifs

Predicted substrates (778):
ABLIM1 ABLIM3 ACIN1 ADGRG1 ADGRG7 ADRB1 AEBP2 AFAP1 AFDN AKAP11 AKAP12 AKAP17A AKAP5 AKAP9 AKNA ALKBH5 ALPK3 AMIGO1 ANK1 ANK3 ANKRD26 ANKRD33B ANKRD35 ANLN ANO6
AP3D1 APC APTX AREL1 ARHGAP11A ARHGAP20 ARHGAP21 ARHGAP26 ARHGAP39 ARHGAP5 ARHGEF11 ARHGEF12 ARHGEF17 ARHGEF2 ARHGEF26 ARID3A ARID4A ARID5A ARL6IP6 ASH1L ASPM ASXL1 ATF7 ATF7-NPFF ATF7IP
ATG4D ATL2 ATOSB ATP1A1 ATP2B1 ATR ATRIP ATRX ATXN1 ATXN7 ATXN7L2 BAG6 BAHD1 BAZ1A BBX BCLAF3 BCOR BCR BEGAIN BICDL2 BIVM BMAL1 BMI1 BOD1L1 BRAF
BRD1 BRWD1 BTK BUD13 CAAP1 CACNA1H CALD1 CAMK2B CAPN1 CAPN2 CARD11 CASC3 CASKIN2 CAVIN1 CBX3 CCDC120 CCDC80 CCDC86 CCDC88B CCDC9 CCNY CCNYL1 CD163L1 CD74 CDC25A
CDC25B CDC42BPA CDC42EP4 CDCA2 CDCA7 CDCA8 CDK12 CDK13 CDK14 CDK5RAP2 CDK9 CDKN1A CDKN1C CENPA CENPO CEP128 CEP170 CEP170B CFL1 CFTR CGNL1 CHD1 CHD2 CHD4 CHD6
CHERP CHKB CIC CLASP1 CLEC16A CLK1 CLK3 CLK4 CMYA5 CNOT12 CNOT3 COMMD3-BMI1 CP CPSF1 CRACD CRACDL CRACR2B CREBZF CRY1 CRYBG1 CRYBG3 CTDSPL2 CTNNB1 CTR9 CUX1
CWC22 CYS1 DAAM2 DCUN1D5 DDX47 DDX54 DEF6 DENND1A DENND2C DENND4A DENND5A DENND5B DEPDC5 DGAT1 DGKZ DGUOK DHX57 DIDO1 DKC1 DLC1 DLG5 DMAP1 DMXL1 DMXL2 DNAJB14
DNM1 DOCK1 DOCK6 DOP1B DOT1L DR1 DRD4 DSN1 DSP DST DSTN DUSP7 DUSP9 DVL2 EBAG9 ECT2 EEF1G EFNB2 EFS EHBP1 EHBP1L1 EIF4G1 EIF5B EMD EML3
EMSY EOMES EP400 EPB41L4A EPS8 EPS8L2 EPS8L3 ERCC6 ERMP1 ESR1 ESR2 EXO1 EXOSC2 EYA1 EYA2 FAM135A FBH1 FBP1 FBXO41 FBXO42 FBXW11 FHIP1B FHOD1 FHOD3 FKBP15
FLII FNBP1L FOS FOSL2 FOXP3 FRAT1 FRMD4B FRS2 FRY FRYL FTSJ3 GAB2 GALNT5 GARRE1 GAS2L1 GAS7 GEM GLI2 GLI3 GLUL GNA12 GOLGA3 GOLGA5 GPATCH2 GPATCH8
GPBP1 GPBP1L1 GPR15 GPR161 GPR174 GRIN1 GRIP1 GRIP2 GRK7 GRWD1 GTF2F1 GTF3C1 GTF3C2 GYS1 H1-3 H1-4 H2BC3 HAUS8 HBP1 HDGFL2 HEATR5A HECTD1 HERC2 HEXD HEXIM1
HID1 HIVEP1 HLCS HMGXB4 HNRNPU HPS5 HSD17B11 HSPG2 HUWE1 IBTK ICE1 IER2 IER3 IFI16 IFNAR2 IL1A IL1RAP ILDR1 ILKAP INAVA INCENP INF2 ING5 INO80E INTS3
IQGAP1 IRAG1 IRAG2 IRF2BP1 IRF2BP2 IRF2BPL IRS1 IRS2 ITCH ITGB1BP1 ITPRID2 JADE2 JADE3 KANK1 KAT5 KAT6A KATNIP KCNH2 KCNJ16 KCNK5 KCNK9 KCNMB4 KCNN2 KCTD15 KCTD3
KCTD8 KDM1A KDM2B KDM3B KIAA1671 KIF14 KIF1C KIF20B KIF23 KIF27 KIF2A KIF2C KIF3A KIF7 KLC2 KLC4 KMT2A KMT2D KRAS KRCC1 KSR2 LARP1 LARP4B LARP7 LASP1
LDB1 LEMD3 LHX2 LIMCH1 LIPE LMO7 LPIN3 LPP LRP4 LRRFIP1 LRRFIP2 LRSAM1 LTF LURAP1 LYAR LYL1 LYST MACF1 MADD MAP2 MAP3K10 MAP3K2 MAP3K7 MAP7D1 MAPKAP1
MARK4 MARVELD3 MAST2 MAST4 MATR3 MCM3 MCMBP MCOLN1 MCOLN2 MED14 MEN1 MEPCE METAP2 MEX3B MEX3C MEX3D MGA MICAL1 MICAL3 MIDEAS MIIP MKI67 MLLT3 MLPH MLXIPL
MPHOSPH8 MPIG6B MSANTD4 MTF2 MTMR14 MTUS1 MUC16 MVD MYBBP1A MYBL1 MYO1D MYO1E MYO1F MYO7B MYO9A MYO9B N4BP1 NAV2 NAV3 NCAPH NCBP1 NCK1 NCOA1 NCOA6 NCOR1
NCOR2 NDE1 NELFA NEO1 NES NFATC1 NFATC2 NFATC3 NFATC4 NFIX NGEF NISCH NKD1 NKD2 NLGN2 NOL8 NOLC1 NOP2 NOP56 NOS3 NOXA1 NPY2R NRDC NSD2 NSFL1C
NUCKS1 NUFIP2 NUMA1 OBSCN OFD1 ORAI1 OSBPL11 OSBPL5 OXR1 PA2G4 PAG1 PAK3 PALB2 PALLD PAPOLG PARP10 PBRM1 PCLO PCNT PCNX1 PDAP1 PDCD4 PDE12 PDE3A PDE3B
PDE8A PDLIM4 PDLIM5 PDS5B PDZD2 PELI1 PFKFB2 PHC2 PHC3 PHETA1 PHF14 PHF2 PHF20 PHF3 PHF8 PHLDB1 PHLDB2 PHRF1 PIANP PIMREG PITPNC1 PITPNM1 PKD1 PKD2 PLAU
PLCB1 PLCB2 PLCB3 PLEC PLEKHA5 PLEKHA6 PLEKHG2 PLEKHM2 PLIN1 PLIN5 PLPP7 PLXDC2 PLXNB1 PML PNISR PNN POLR1F POLR3C POU2F1 POU2F3 POU5F1 PPFIBP1 PPHLN1 PPIP5K2 PPM1H
PPP1R10 PPP1R12A PPP1R12C PPP1R13L PPP1R18 PPP1R26 PPP1R3A PPP1R8 PPP2R5D PRAM1 PRDM2 PREP PRICKLE1 PRICKLE2 PRICKLE3 PRKAB1 PRKD2 PRPF38B PRPF40A PRR36 PRRC2B PRRC2C PRRT3 PTPN5 PXN
PYGO2 RAB3GAP1 RABEP1 RAF1 RAI14 RALA RALGAPA1 RANBP2 RAP1B RAP1GAP RAPGEF1 RARA RARG RASAL2 RASAL3 RASD2 RASGRP2 RASSF4 RBM15B RBM17 RBM34 RBM5 RBM8A RC3H2 RCSD1
RECQL4 RECQL5 REM2 RET RFX5 RGS18 RGS3 RIPK1 RNF111 RNF168 RNF169 RNF208 RNF217 RNPS1 RPP30 RPRD2 RRAD RREB1 RSBN1 RSF1 RTKN RTN4 SACK1G SALL3 SAMSN1
SAP130 SAP30 SAP30L SASH1 SASH3 SBNO1 SBSPON SCAF1 SCAP SCN7A SECISBP2L SENP2 SENP7 SEPTIN1 SEPTIN6 SETD1A SETD2 SETD5 SETX SF1 SF3B1 SGO2 SGPP1 SH2D3A SH2D5
SHE SIK2 SIPA1L1 SIPA1L3 SKP2 SLA2 SLC18B1 SLC4A4 SLC66A2 SLC7A6OS SLC8B1 SLF2 SMARCA4 SMARCAD1 SMARCC1 SMARCC2 SMC5 SMCHD1 SNIP1 SORBS2 SOX5 SOX6 SOX9 SP100 SPECC1L
SPEN SPICE1 SPIRE1 SPN SRBD1 SRC SRCAP SRGAP3 SRRM1 SRRM2 SRSF10 SRSF11 SRSF2 SSH2 STAG3 STAR STMN1 STMN2 STX5 STXBP5 SUN2 SUPT16H SUPT6H SYNPO2 SYTL1
SYTL4 TACC2 TACSTD2 TAF15 TASOR TBC1D30 TBX18 TCEA1 TCF20 TCOF1 TEP1 TESK2 TESPA1 TGFB1I1 THEMIS2 TIAM1 TIAM2 TIGIT TJP2 TLN1 TMEM163 TMEM169 TMEM237 TMEM40 TMEM94
TNS1 TNS3 TOP2A TOP2B TOPBP1 TOR4A TP53BP1 TP53RK TP63 TPGS1 TPSAB1 TPSB2 TRA2A TRA2B TRIM17 TRIM29 TRPC6 TRPM7 TRPS1 TSC22D2 TTC14 TTC39A TTF1 TTN TUT7
TWIST1 UBA1 UBE2O UBR5 UFL1 UHRF1 UNKL UPF3A URB1 URI1 USP20 USP34 USP36 USP42 USP54 USP6NL UTP18 UVRAG VANGL1 VPS13C VTN WDR26 WDR4 WDR43 WDR81
WNK1 WNK4 WRNIP1 WT1 WWC3 XRN2 YJU2B YTHDC2 ZC3H11A ZC3H11B ZC3H12A ZC3H12C ZC3H13 ZC3H14 ZC3HAV1 ZCCHC17 ZFC3H1 ZFP36 ZFP91 ZFR ZMYM3 ZNF106 ZNF212 ZNF318 ZNF394
ZNF609 ZNF687 ZSWIM8
